Neonectria sp. DH2: curated Gene Ontology annotations
Source: UniProt-GOA
Evidence codes: IDA direct assay

ilicicolin H biosynthetic process (biological process, GO:0140781)
- iliC (Cytochrome P450 monooxygenase iliC): acts upstream of or within, IDA PMID:31216742
- iliA (Hybrid PKS-NRPS synthetase iliA): acts upstream of or within, IDA PMID:31216742
- iliD (S-adenosyl-L-methionine-dependent Diels-Alderase iliD): acts upstream of or within, IDA PMID:31216742
- iliB (Trans-enoyl reductase iliB): acts upstream of or within, IDA PMID:31216742

cyclase activity (molecular function, GO:0009975)
- iliD: enables, IDA (part of ilicicolin H biosynthetic process; has input 3-[(2E,4E,8S,10E,12Z)-4,8-dimethyltetradeca-2,4,10,12-tetraenoyl]-4-hydroxy-5-(4-hydroxyphenyl)-1,2-dihydropyridin-2-one) PMID:31216742

non-ribosomal peptide synthetase activity (molecular function, GO:1904091)
- iliA: enables, IDA (part of ilicicolin H biosynthetic process; has input L-tyrosine) PMID:31216742

oxidoreductase activity (molecular function, GO:0016491)
- iliC: enables, IDA (part of ilicicolin H biosynthetic process; has input (2E,4E,8S,10E,12Z)-1-[(3E,5S)-5-[(4-hydroxyphenyl)methyl]-2,4-dioxopyrrolidin-3-ylidene]-4,8-dimethyltetradeca-2,4,10,12-tetraen-1-olate; has output 3-[(2E,4E,8S,10E,12Z)-4,8-dimethyltetradeca-2,4,10,12-tetraenoyl]-4-hydroxy-5-(4-hydroxyphenyl)-1,2-dihydropyridin-2-one) PMID:31216742
- iliA: enables, IDA (part of ilicicolin H biosynthetic process; has output (2E,4E,8S,10E,12Z)-1-[(3E,5S)-5-[(4-hydroxyphenyl)methyl]-2,4-dioxopyrrolidin-3-ylidene]-4,8-dimethyltetradeca-2,4,10,12-tetraen-1-olate) PMID:31216742

polyketide synthase activity (molecular function, GO:0016218)
- iliA: enables, IDA (part of ilicicolin H biosynthetic process; has input acetyl-CoA; has input S-adenosyl-L-methionine; has input malonyl-CoA) PMID:31216742
